Organism: Danio rerio
Source: Alliance of Genome Resources curated wild-type expression (part 1 of 2)
Aspect: zebrafish anatomy

Genes expressed here (508):
- aacs: (Pharyngula:Prim-5, RNA in situ); (Segmentation:20-25 somites, RNA in situ); 1 more
- aarsd1: (Pharyngula:Prim-5, RNA in situ); (Segmentation:20-25 somites, RNA in situ); 1 more
- aclya: (Pharyngula:Prim-5, RNA in situ); (Segmentation:26+ somites, RNA in situ); 1 more
- acsbg2: (Pharyngula:Prim-5, RNA in situ); (Segmentation:26+ somites, RNA in situ); 1 more
- adcyap1a (adenylate cyclase activating polypeptide 1a): (Segmentation:14-19 somites, RNA in situ) PMID:12483690
- adi1: (Pharyngula:Prim-5, RNA in situ); (Segmentation:20-25 somites, RNA in situ); 1 more
- agpat3: (Segmentation:26+ somites, RNA in situ); (Segmentation:20-25 somites, RNA in situ); 1 more
- agrn: (Segmentation:14-19 somites, RNA in situ) PMID:18327763
- ahcy (adenosylhomocysteinase): (Pharyngula:Prim-5, RNA in situ); (Segmentation:26+ somites, RNA in situ); 1 more
- ahi1: (Segmentation:5-9 somites, RNA in situ) PMID:21959375
- aif1l (allograft inflammatory factor 1 like): (Segmentation:20-25 somites, RNA in situ); (Pharyngula:Prim-5, RNA in situ); 1 more
- akr7a3: (Pharyngula:Prim-5, RNA in situ); (Segmentation:26+ somites, RNA in situ); 1 more
- alcama: (Segmentation:20-25 somites, RNA in situ) PMID:16750657
- aldh18a1: (Segmentation:20-25 somites, RNA in situ); (Segmentation:26+ somites, RNA in situ); 1 more
- aldh1a2: (Segmentation:14-19 somites, RNA in situ) PMID:21539831; (Segmentation:14-19 somites, RNA in situ) PMID:17634100; 3 more
- aldh4a1: (Segmentation:26+ somites, RNA in situ); (Pharyngula:Prim-5, RNA in situ); 1 more
- alpl: (Segmentation:26+ somites, RNA in situ); (Segmentation:5-9 somites, RNA in situ); 5 more
- alx4b (ALX homeobox 4b): (Segmentation:20-25 somites, RNA in situ); (Pharyngula:Prim-5, RNA in situ); 1 more
- amdhd2: (Segmentation:26+ somites, RNA in situ); (Pharyngula:Prim-5, RNA in situ); 1 more
- ank2b: (Segmentation:20-25 somites, RNA in situ); (Segmentation:26+ somites, RNA in situ); 1 more
- anp32b: (Pharyngula:Prim-5, RNA in situ); (Segmentation:26+ somites, RNA in situ); 1 more
- anxa11b: (Segmentation:20-25 somites, RNA in situ); (Pharyngula:Prim-5, RNA in situ); 1 more
- ap3b1a: (Pharyngula:Prim-5, RNA in situ); (Segmentation:26+ somites, RNA in situ); 1 more
- arhgap32b: (Segmentation:5-9 somites, RNA in situ); (Segmentation:1-4 somites, RNA in situ); 1 more
- arhgef2a: (Segmentation:5-9 somites, RNA in situ); (Segmentation:10-13 somites, RNA in situ); 1 more
- arl3l1: (Segmentation:20-25 somites, RNA in situ); (Segmentation:26+ somites, RNA in situ); 1 more
- arl4cb: (Segmentation:5-9 somites, RNA in situ); (Segmentation:10-13 somites, RNA in situ); 1 more
- arr3b: (Segmentation:5-9 somites, RNA in situ); (Segmentation:10-13 somites, RNA in situ); 1 more
- ascl1a: (Segmentation:14-19 somites, RNA in situ) PMID:16531401
- aspnat: (Pharyngula:Prim-5, RNA in situ); (Segmentation:26+ somites, RNA in situ); 4 more
- atad5a: (Segmentation:20-25 somites, RNA in situ); (Pharyngula:Prim-5, RNA in situ); 1 more
- atic: (Segmentation:10-13 somites, RNA in situ); (Segmentation:20-25 somites, RNA in situ); 4 more
- atoh8: (Segmentation:5-9 somites, RNA in situ) PMID:20532172; (Segmentation:20-25 somites, RNA in situ) PMID:20532172; 1 more
- atp1b3a: (Pharyngula:Prim-5, RNA in situ); (Segmentation:26+ somites, RNA in situ); 1 more
- atp5mc3b: (Pharyngula:Prim-5, RNA in situ); (Segmentation:20-25 somites, RNA in situ); 1 more
- atp5po: (Segmentation:26+ somites, RNA in situ); (Segmentation:20-25 somites, RNA in situ); 1 more
- atr: (Segmentation:5-9 somites, RNA in situ) PMID:26908596
- azin1a: (Pharyngula:Prim-5, RNA in situ); (Segmentation:26+ somites, RNA in situ); 1 more
- b3gnt7: (Segmentation:5-9 somites, RNA in situ); (Segmentation:1-4 somites, RNA in situ); 1 more
- b4galt1 (beta-1,4-galactosyltransferase 1): (Segmentation:20-25 somites, RNA in situ) PMID:16904099
- bace2: (Pharyngula:Prim-5, RNA in situ); (Segmentation:20-25 somites, RNA in situ); 1 more
- bambia: (Segmentation:10-13 somites, RNA in situ) PMID:24457098; (Segmentation:5-9 somites, RNA in situ) PMID:19545559; 5 more
- bambib: (Segmentation:26+ somites, RNA in situ); (Segmentation:20-25 somites, RNA in situ); 2 more
- bcas2: (Segmentation:26+ somites, RNA in situ); (Segmentation:20-25 somites, RNA in situ); 2 more
- bdnf (brain derived neurotrophic factor): (Segmentation:5-9 somites, RNA in situ) PMID:11600319
- bhlhe22: (Segmentation:14-19 somites, RNA in situ); (Pharyngula:Prim-5, RNA in situ); 2 more
- bhlhe40 (basic helix-loop-helix family, member e40): (Segmentation:14-19 somites, RNA in situ); (Segmentation:14-19 somites, RNA in situ) PMID:28556369; 5 more
- bmp1a: (Segmentation:14-19 somites, RNA in situ) PMID:16824737
- bmp2a: (Pharyngula:Prim-5, RNA in situ); (Segmentation:26+ somites, RNA in situ); 1 more
- bmp2b: (Segmentation:26+ somites, RNA in situ); (Segmentation:14-19 somites, RNA in situ) PMID:29289755; 3 more
- bmp4: (Segmentation:20-25 somites, RNA in situ); (Segmentation:14-19 somites, RNA in situ) PMID:19004855; 5 more
- bmp5: (Segmentation:14-19 somites, RNA in situ)
- bmp7b: (Segmentation:14-19 somites, RNA in situ) PMID:18602348
- bora: (Pharyngula:Prim-5, RNA in situ); (Segmentation:20-25 somites, RNA in situ); 1 more
- brd2a: (Segmentation:14-19 somites, RNA in situ) PMID:18402692
- brd2b: (Segmentation:14-19 somites, RNA in situ) PMID:18402692
- btg1 (BTG anti-proliferation factor 1): (Pharyngula:Prim-5, RNA in situ); (Segmentation:26+ somites, RNA in situ); 1 more
- cad: (Segmentation:26+ somites, RNA in situ); (Segmentation:20-25 somites, RNA in situ); 1 more
- capn5a: (Segmentation:14-19 somites, RNA in situ) PMID:30029251
- caska: (Segmentation:26+ somites, RNA in situ); (Segmentation:14-19 somites, RNA in situ); 2 more
- cbsa: (Segmentation:14-19 somites, RNA in situ); (Pharyngula:Prim-5, RNA in situ); 2 more
- cbsb (cystathionine beta-synthase b): (Segmentation:10-13 somites, RNA in situ); (Segmentation:20-25 somites, RNA in situ); 4 more
- ccnd1: (Segmentation:20-25 somites, RNA in situ) PMID:18216175
- ccnf: (Segmentation:26+ somites, RNA in situ); (Pharyngula:Prim-5, RNA in situ); 1 more
- cdc25b: (Segmentation:20-25 somites, RNA in situ); (Pharyngula:Prim-5, RNA in situ); 1 more
- cdc42ep2 (CDC42 effector protein 2): (Segmentation:20-25 somites, RNA in situ); (Pharyngula:Prim-5, RNA in situ); 1 more
- cdh11: (Segmentation:14-19 somites, immunohistochemistry) PMID:22247003
- cdon: (Pharyngula:Prim-5, RNA in situ); (Segmentation:5-9 somites, RNA in situ); 6 more
- cdt1: (Segmentation:14-19 somites, RNA in situ) PMID:19307597
- cdx1b: (Segmentation:20-25 somites, RNA in situ) PMID:18234726; (Segmentation:14-19 somites, RNA in situ) PMID:18234726
- chac1: (Pharyngula:Prim-5, RNA in situ); (Segmentation:26+ somites, RNA in situ); 1 more
- chchd10: (Pharyngula:Prim-5, RNA in situ); (Segmentation:14-19 somites, RNA in situ); 2 more
- chsy1: (Segmentation:26+ somites, RNA in situ); (Segmentation:14-19 somites, RNA in situ); 5 more
- cited2: (Segmentation:10-13 somites, RNA in situ); (Segmentation:5-9 somites, RNA in situ); 1 more
- cldn5a (claudin 5a): (Segmentation:5-9 somites, RNA in situ); (Segmentation:1-4 somites, RNA in situ); 1 more
- clic4: (Segmentation:5-9 somites, RNA in situ); (Segmentation:10-13 somites, RNA in situ); 1 more
- clstn1: (Segmentation:14-19 somites, RNA in situ) PMID:25009257; (Segmentation:20-25 somites, RNA in situ) PMID:25009257
- cnfn: (Segmentation:26+ somites, RNA in situ); (Segmentation:20-25 somites, RNA in situ); 1 more
- col15a1b: (Pharyngula:Prim-5, RNA in situ); (Segmentation:20-25 somites, RNA in situ); 1 more
- col18a1a: (Segmentation:5-9 somites, RNA in situ); (Segmentation:10-13 somites, RNA in situ); 1 more
- col9a2 (collagen type IX alpha 2 chain): (Segmentation:20-25 somites, RNA in situ); (Pharyngula:Prim-5, RNA in situ); 1 more
- cox5aa: (Segmentation:20-25 somites, RNA in situ); (Segmentation:26+ somites, RNA in situ); 1 more
- crabp2a: (Segmentation:5-9 somites, RNA in situ) PMID:22619388; (Pharyngula:Prim-5, RNA in situ); 4 more
- crabp2b: (Segmentation:26+ somites, RNA in situ); (Pharyngula:Prim-5, RNA in situ); 1 more
- crk: (Segmentation:14-19 somites, RNA in situ) PMID:34268820
- crx: (Segmentation:20-25 somites, RNA in situ); (Segmentation:26+ somites, RNA in situ); 1 more
- cxcr4a: (Segmentation:5-9 somites, RNA in situ); (Segmentation:10-13 somites, RNA in situ); 1 more
- cyp26a1: (Segmentation:14-19 somites, RNA in situ) PMID:23937294; (Segmentation:26+ somites, RNA in situ); 2 more
- cyp27c1: (Segmentation:26+ somites, RNA in situ); (Segmentation:20-25 somites, RNA in situ); 1 more
- dacha: (Segmentation:14-19 somites, RNA in situ) PMID:11850192
- dachd: (Segmentation:26+ somites, RNA in situ); (Segmentation:20-25 somites, RNA in situ); 1 more
- dact1: (Segmentation:1-4 somites, RNA in situ); (Segmentation:14-19 somites, RNA in situ); 7 more
- dclk2a: (Segmentation:10-13 somites, RNA in situ); (Segmentation:1-4 somites, RNA in situ); 4 more
- dct: (Segmentation:14-19 somites, RNA in situ) PMID:10357894; (Segmentation:14-19 somites, RNA in situ) PMID:28556369
- denr: (Pharyngula:Prim-5, RNA in situ); (Segmentation:26+ somites, RNA in situ); 1 more
- dhcr7: (Segmentation:20-25 somites, RNA in situ); (Segmentation:26+ somites, RNA in situ); 1 more
- dhfr: (Segmentation:26+ somites, RNA in situ); (Segmentation:20-25 somites, RNA in situ); 1 more
- dkk1b: (Segmentation:10-13 somites, RNA in situ) PMID:10625541; (Segmentation:14-19 somites, RNA in situ) PMID:10625541
- dlc: (Segmentation:20-25 somites, RNA in situ); (Pharyngula:Prim-5, RNA in situ); 2 more
- dlst: (Segmentation:1-4 somites, RNA in situ); (Segmentation:5-9 somites, RNA in situ); 1 more
- dnmt3ba: (Segmentation:26+ somites, RNA in situ); (Segmentation:20-25 somites, RNA in situ); 1 more
- dnmt3bb.1: (Segmentation:14-19 somites, RNA in situ) PMID:24509247; (Segmentation:26+ somites, RNA in situ); 6 more
- dnttip2: (Segmentation:14-19 somites, RNA in situ); (Segmentation:20-25 somites, RNA in situ); 2 more
- dock7: (Segmentation:26+ somites, RNA in situ); (Pharyngula:Prim-5, RNA in situ); 1 more
- dph2: (Segmentation:5-9 somites, RNA in situ)
- dtl: (Segmentation:1-4 somites, RNA in situ); (Segmentation:5-9 somites, RNA in situ); 1 more
- dusp6: (Segmentation:10-13 somites, RNA in situ) PMID:20809932
- eef2b (eukaryotic translation elongation factor 2b): (Segmentation:14-19 somites, RNA in situ) PMID:18300156; (Segmentation:20-25 somites, RNA in situ) PMID:18300156
- efna1b: (Segmentation:14-19 somites, RNA in situ)
- efna3b: (Pharyngula:Prim-5, RNA in situ); (Segmentation:20-25 somites, RNA in situ); 2 more
- efna5a: (Segmentation:20-25 somites, RNA in situ); (Segmentation:10-13 somites, RNA in situ); 4 more
- efnb1: (Segmentation:14-19 somites, RNA in situ)
- efnb2a: (Segmentation:26+ somites, RNA in situ); (Segmentation:1-4 somites, RNA in situ); 4 more
- eif2b5: (Pharyngula:Prim-5, RNA in situ); (Segmentation:20-25 somites, RNA in situ); 1 more
- eif4e1b: (Segmentation:10-13 somites, RNA in situ) PMID:10653355
- eif4ebp3l: (Segmentation:5-9 somites, RNA in situ); (Segmentation:1-4 somites, RNA in situ); 1 more
- elmo3: (Segmentation:26+ somites, RNA in situ); (Segmentation:20-25 somites, RNA in situ); 1 more
- elovl4b: (Segmentation:14-19 somites, RNA in situ)
- elovl6: (Segmentation:20-25 somites, RNA in situ); (Pharyngula:Prim-5, RNA in situ); 1 more
- enc1: (Segmentation:10-13 somites, RNA in situ) PMID:23843192
- eomesa: (Segmentation:20-25 somites, RNA in situ); (Segmentation:26+ somites, RNA in situ); 1 more
- epha4a: (Segmentation:20-25 somites, RNA in situ) PMID:16300752
- epha7: (Segmentation:20-25 somites, RNA in situ) PMID:8806819; (Segmentation:10-13 somites, RNA in situ) PMID:8806819
- ephb3a: (Pharyngula:Prim-5, RNA in situ); (Segmentation:26+ somites, RNA in situ); 1 more
- ephb3b (eph receptor B3b): (Segmentation:20-25 somites, RNA in situ); (Pharyngula:Prim-5, RNA in situ); 1 more
- esf1 (ESF1 nucleolar pre-rRNA processing protein): (Segmentation:10-13 somites, RNA in situ) PMID:30073783; (Segmentation:14-19 somites, RNA in situ) PMID:30073783; 2 more
- esrra: (Pharyngula:Prim-5, RNA in situ); (Segmentation:20-25 somites, RNA in situ); 1 more
- etv5a: (Pharyngula:Prim-5, RNA in situ); (Segmentation:26+ somites, RNA in situ); 2 more
- exoc6: (Segmentation:1-4 somites, RNA in situ); (Segmentation:5-9 somites, RNA in situ); 1 more
- exosc4: (Pharyngula:Prim-5, RNA in situ); (Segmentation:26+ somites, RNA in situ); 1 more
- exosc8: (Segmentation:20-25 somites, RNA in situ); (Segmentation:26+ somites, RNA in situ); 1 more
- ext1a (exostosin glycosyltransferase 1a): (Segmentation:14-19 somites, RNA in situ) PMID:15614771
- fabp3: (Segmentation:26+ somites, RNA in situ); (Segmentation:20-25 somites, RNA in situ); 1 more
- fabp4a: (Segmentation:20-25 somites, RNA in situ); (Segmentation:14-19 somites, RNA in situ) PMID:17480210; 2 more
- fabp7a: (Segmentation:26+ somites, RNA in situ); (Segmentation:20-25 somites, RNA in situ); 1 more
- fads2 (fatty acid desaturase 2): (Segmentation:26+ somites, RNA in situ); (Segmentation:20-25 somites, RNA in situ); 1 more
- fam43a: (Segmentation:10-13 somites, RNA in situ); (Segmentation:1-4 somites, RNA in situ); 1 more
- farsb: (Pharyngula:Prim-5, RNA in situ); (Segmentation:26+ somites, RNA in situ); 1 more
- fbxo5: (Segmentation:26+ somites, RNA in situ); (Pharyngula:Prim-5, RNA in situ); 1 more
- fcho2 (FCH and mu domain containing endocytic adaptor 2): (Segmentation:26+ somites, RNA in situ); (Pharyngula:Prim-5, RNA in situ); 1 more
- fezf2: (Segmentation:20-25 somites, RNA in situ); (Segmentation:26+ somites, RNA in situ); 1 more
- fgf17: (Segmentation:14-19 somites, RNA in situ) PMID:19562753
- fgf18a: (Segmentation:14-19 somites, RNA in situ) PMID:19562753
- fgf19: (Segmentation:20-25 somites, RNA in situ) PMID:18089288; (Segmentation:20-25 somites, RNA in situ) PMID:16256099; 1 more
- fgf24: (Segmentation:14-19 somites, RNA in situ) PMID:19562753
- fgf8a: (Segmentation:14-19 somites, RNA in situ) PMID:19562753; (Segmentation:26+ somites, RNA in situ); 2 more
- fgf8b: (Segmentation:14-19 somites, RNA in situ) PMID:19562753
- fgfr1a: (Segmentation:10-13 somites, RNA in situ); (Segmentation:5-9 somites, RNA in situ) PMID:18089288; 3 more
- fgfr2 (fibroblast growth factor receptor 2): (Segmentation:5-9 somites, RNA in situ) PMID:14516681; (Segmentation:5-9 somites, RNA in situ) PMID:18089288
- fgfrl1a: (Segmentation:5-9 somites, RNA in situ); (Segmentation:1-4 somites, RNA in situ); 4 more
- fibinb: (Pharyngula:Prim-5, RNA in situ); (Segmentation:26+ somites, RNA in situ); 1 more
- fkbp1ab: (Segmentation:26+ somites, RNA in situ); (Pharyngula:Prim-5, RNA in situ); 1 more
- flncb: (Segmentation:20-25 somites, RNA in situ); (Segmentation:26+ somites, RNA in situ); 1 more
- flrt3: (Segmentation:20-25 somites, RNA in situ); (Segmentation:26+ somites, RNA in situ); 5 more
- foxd1: (Segmentation:10-13 somites, RNA in situ) PMID:20809932; (Pharyngula:Prim-5, RNA in situ); 5 more
- foxg1a (forkhead box G1a): (Segmentation:10-13 somites, RNA in situ) PMID:19823566; (Segmentation:10-13 somites, RNA in situ) PMID:36520654; 4 more
- foxg1b: (Segmentation:14-19 somites, RNA in situ) PMID:19379839
- foxi1 (forkhead box i1): (Segmentation:26+ somites, RNA in situ); (Segmentation:20-25 somites, RNA in situ); 1 more
- foxn4 (forkhead box N4): (Segmentation:20-25 somites, RNA in situ) PMID:15464224
- foxp1b: (Segmentation:10-13 somites, RNA in situ) PMID:17876603
- fpgs: (Segmentation:20-25 somites, RNA in situ); (Pharyngula:Prim-5, RNA in situ); 2 more
- fsta: (Segmentation:26+ somites, RNA in situ); (Segmentation:14-19 somites, RNA in situ) PMID:33925390; 4 more
- ftr82: (Segmentation:14-19 somites, RNA in situ) PMID:28098794
- ftsj3: (Segmentation:1-4 somites, RNA in situ); (Segmentation:26+ somites, RNA in situ); 4 more
- fzd5: (Segmentation:5-9 somites, RNA in situ) PMID:40401611; (Segmentation:14-19 somites, RNA in situ) PMID:40401611
- gadd45gb.1: (Segmentation:26+ somites, RNA in situ); (Segmentation:20-25 somites, RNA in situ); 1 more
- gars1 (glycyl-tRNA synthetase 1): (Pharyngula:Prim-5, RNA in situ); (Segmentation:20-25 somites, RNA in situ); 1 more
- gata3: (Segmentation:26+ somites, RNA in situ); (Pharyngula:Prim-5, RNA in situ); 1 more
- gatd3: (Segmentation:26+ somites, RNA in situ); (Pharyngula:Prim-5, RNA in situ); 2 more
- gdf6a: (Pharyngula:Prim-5, RNA in situ); (Segmentation:26+ somites, RNA in situ); 5 more
- gfap (glial fibrillary acidic protein): (Segmentation:5-9 somites, RNA in situ); (Segmentation:10-13 somites, RNA in situ); 1 more
- gins3: (Segmentation:20-25 somites, RNA in situ); (Segmentation:26+ somites, RNA in situ); 1 more
- gja1b (gap junction protein alpha 1b): (Segmentation:14-19 somites, RNA in situ) PMID:15895415; (Segmentation:14-19 somites, RNA in situ); 8 more
- gjc4b: (Pharyngula:Prim-5, RNA in situ); (Segmentation:26+ somites, RNA in situ); 1 more
- glcea: (Pharyngula:Prim-5, RNA in situ); (Segmentation:20-25 somites, RNA in situ); 1 more
- gli2a (GLI family zinc finger 2a): (Segmentation:5-9 somites, RNA in situ) PMID:10049354
- gli3: (Segmentation:5-9 somites, RNA in situ) PMID:15617692
- glula: (Segmentation:26+ somites, RNA in situ); (Pharyngula:Prim-5, RNA in situ); 1 more
- gmnn: (Segmentation:14-19 somites, RNA in situ) PMID:19307597; (Segmentation:20-25 somites, RNA in situ); 2 more
- gpia: (Segmentation:20-25 somites, RNA in situ); (Segmentation:26+ somites, RNA in situ); 2 more
- gpm6ab: (Pharyngula:Prim-5, RNA in situ); (Segmentation:26+ somites, RNA in situ); 1 more
- grapa: (Pharyngula:Prim-5, RNA in situ); (Segmentation:26+ somites, RNA in situ); 1 more
- grem2b: (Segmentation:20-25 somites, RNA in situ) PMID:16921498; (Segmentation:14-19 somites, RNA in situ) PMID:16921498
- grhl2b (grainyhead like transcription factor 2b): (Segmentation:5-9 somites, RNA in situ) PMID:22223680
- grna: (Segmentation:5-9 somites, RNA in situ) PMID:16277664
- grnb: (Segmentation:5-9 somites, RNA in situ) PMID:16277664
- gspt1: (Segmentation:20-25 somites, RNA in situ); (Segmentation:5-9 somites, RNA in situ); 4 more
- gstt1a: (Pharyngula:Prim-5, RNA in situ); (Segmentation:26+ somites, RNA in situ); 1 more
- gtsf1: (Segmentation:26+ somites, RNA in situ); (Segmentation:20-25 somites, RNA in situ); 1 more
- hars: (Segmentation:14-19 somites, RNA in situ) PMID:31134197
- hccsb: (Segmentation:20-25 somites, RNA in situ); (Pharyngula:Prim-5, RNA in situ); 1 more
- hdac4: (Segmentation:26+ somites, RNA in situ); (Segmentation:20-25 somites, RNA in situ); 1 more
- hdlbpa: (Segmentation:26+ somites, RNA in situ); (Segmentation:20-25 somites, RNA in situ); 1 more
- hells: (Pharyngula:Prim-5, RNA in situ); (Segmentation:20-25 somites, RNA in situ); 1 more
- her4.2: (Segmentation:26+ somites, RNA in situ); (Segmentation:20-25 somites, RNA in situ); 1 more
- her4.5: (Segmentation:20-25 somites, RNA in situ); (Pharyngula:Prim-5, RNA in situ); 1 more
- hes1: (Segmentation:5-9 somites, RNA in situ); (Segmentation:10-13 somites, RNA in situ); 1 more
- hes6: (Pharyngula:Prim-5, RNA in situ); (Segmentation:20-25 somites, RNA in situ); 1 more
- hexa: (Segmentation:14-19 somites, RNA in situ)
- hey1: (Segmentation:20-25 somites, RNA in situ); (Pharyngula:Prim-5, RNA in situ); 1 more
- hif1an: (Segmentation:20-25 somites, RNA in situ); (Pharyngula:Prim-5, RNA in situ); 1 more
- hm13: (Segmentation:26+ somites, RNA in situ); (Pharyngula:Prim-5, RNA in situ); 1 more
- hmx1 (H6 family homeobox 1): (Segmentation:10-13 somites, RNA in situ) PMID:23068565; (Segmentation:14-19 somites, RNA in situ) PMID:23068565
- hmx4: (Segmentation:14-19 somites, RNA in situ) PMID:17634100
- homeza: (Segmentation:26+ somites, RNA in situ); (Segmentation:20-25 somites, RNA in situ); 2 more
- hps1: (Pharyngula:Prim-5, RNA in situ); (Segmentation:26+ somites, RNA in situ); 1 more
- hs6st1a: (Segmentation:14-19 somites, RNA in situ); (Segmentation:10-13 somites, RNA in situ) PMID:16009360
- hsd17b10: (Segmentation:14-19 somites, RNA in situ)
- hspd1: (Segmentation:1-4 somites, RNA in situ); (Segmentation:5-9 somites, RNA in situ); 1 more
- id2a: (Pharyngula:Prim-5, RNA in situ); (Segmentation:20-25 somites, RNA in situ); 1 more
- id:ibd5101: (Segmentation:5-9 somites, RNA in situ)
- igdcc4: (Segmentation:26+ somites, RNA in situ); (Pharyngula:Prim-5, RNA in situ); 1 more
- iglon5: (Segmentation:26+ somites, RNA in situ); (Pharyngula:Prim-5, RNA in situ); 1 more
- igsf9b: (Pharyngula:Prim-5, RNA in situ); (Segmentation:26+ somites, RNA in situ); 1 more
- il17rd: (Segmentation:10-13 somites, RNA in situ) PMID:20809932; (Segmentation:10-13 somites, RNA in situ); 2 more
- ildr2b: (Segmentation:26+ somites, RNA in situ); (Pharyngula:Prim-5, RNA in situ); 1 more
- im:6911381 (im:6911381): (Segmentation:20-25 somites, RNA in situ); (Pharyngula:Prim-5, RNA in situ); 1 more
- im:7137180: (Pharyngula:Prim-5, RNA in situ); (Segmentation:26+ somites, RNA in situ); 2 more
- im:7145044: (Segmentation:26+ somites, RNA in situ); (Segmentation:14-19 somites, RNA in situ); 2 more
- im:7155004: (Segmentation:5-9 somites, RNA in situ); (Segmentation:1-4 somites, RNA in situ); 4 more
- impa2: (Pharyngula:Prim-5, RNA in situ); (Segmentation:26+ somites, RNA in situ); 1 more
- impdh2: (Segmentation:20-25 somites, RNA in situ); (Pharyngula:Prim-5, RNA in situ); 1 more
- inab (internexin neuronal intermediate filament protein, alpha b): (Pharyngula:Prim-5, RNA in situ); (Segmentation:20-25 somites, RNA in situ); 2 more
- ipo5: (Pharyngula:Prim-5, RNA in situ); (Segmentation:20-25 somites, RNA in situ); 1 more
- isl1a: (Pharyngula:Prim-5, RNA in situ); (Segmentation:26+ somites, RNA in situ); 1 more
- jmjd7: (Segmentation:20-25 somites, RNA in situ); (Segmentation:26+ somites, RNA in situ); 1 more
- junbb: (Segmentation:26+ somites, RNA in situ); (Segmentation:20-25 somites, RNA in situ); 1 more
- kank1a (KN motif and ankyrin repeat domains 1a): (Segmentation:10-13 somites, RNA in situ) PMID:27292017
- kars1: (Segmentation:20-25 somites, RNA in situ); (Pharyngula:Prim-5, RNA in situ); 2 more
- kita: (Pharyngula:Prim-5, RNA in situ); (Segmentation:26+ somites, RNA in situ); 1 more
- klf8: (Segmentation:10-13 somites, RNA in situ) PMID:25528982
- lbr: (Pharyngula:Prim-5, RNA in situ); (Segmentation:26+ somites, RNA in situ); 1 more
- lhx2b: (Segmentation:10-13 somites, RNA in situ) PMID:16436624; (Segmentation:14-19 somites, RNA in situ) PMID:16436624; 1 more
- lin7c: (Segmentation:5-9 somites, immunohistochemistry) PMID:19759292
- llph (LLP homolog, long-term synaptic facilitation factor): (Segmentation:14-19 somites, RNA in situ); (Pharyngula:Prim-5, RNA in situ); 2 more
- lman1 (lectin, mannose binding 1): (Segmentation:1-4 somites, RNA in situ); (Segmentation:5-9 somites, RNA in situ); 1 more
- lmo4b: (Pharyngula:Prim-5, RNA in situ); (Segmentation:20-25 somites, RNA in situ); 1 more
- lmo4la (LIM domain only 4-like a): (Segmentation:20-25 somites, RNA in situ) PMID:14516683; (Segmentation:14-19 somites, RNA in situ) PMID:14516683; 1 more
- lpla: (Segmentation:20-25 somites, RNA in situ); (Segmentation:26+ somites, RNA in situ); 1 more
- lrrtm1: (Pharyngula:Prim-5, RNA in situ); (Segmentation:26+ somites, RNA in situ); 1 more
- lypd6: (Segmentation:26+ somites, RNA in situ); (Segmentation:20-25 somites, RNA in situ) PMID:23987510; 3 more
- mab21l1 (mab-21-like 1): (Pharyngula:Prim-5, RNA in situ); (Segmentation:26+ somites, RNA in situ); 2 more
- mab21l2: (Segmentation:14-19 somites, RNA in situ) PMID:16457799; (Segmentation:14-19 somites, RNA in situ) PMID:25719200; 9 more
- marchf5: (Segmentation:14-19 somites, RNA in situ) PMID:31910335
- mcm2: (Segmentation:5-9 somites, RNA in situ) PMID:30329080
- meis1b: (Segmentation:10-13 somites, RNA in situ) PMID:11684652; (Segmentation:10-13 somites, RNA in situ) PMID:24917502; 12 more
- meis2a: (Segmentation:14-19 somites, RNA in situ) PMID:18216175; (Segmentation:5-9 somites, RNA in situ); 4 more
- meis2b: (Segmentation:5-9 somites, RNA in situ); (Segmentation:1-4 somites, RNA in situ); 1 more
- mitfa: (Segmentation:14-19 somites, RNA in situ) PMID:11543618; (Segmentation:14-19 somites, RNA in situ) PMID:28556369
- mitfb (melanocyte inducing transcription factor b): (Segmentation:14-19 somites, RNA in situ) PMID:11543618
- morc3b: (Segmentation:1-4 somites, RNA in situ); (Segmentation:5-9 somites, RNA in situ); 1 more
- mosmoa (modulator of smoothened a): (Segmentation:14-19 somites, RNA in situ) PMID:34746155
- mosmob (modulator of smoothened b): (Segmentation:14-19 somites, RNA in situ) PMID:34746155
- mpped2: (Segmentation:20-25 somites, RNA in situ) PMID:15820136; (Segmentation:10-13 somites, RNA in situ) PMID:15820136
- mrpl12: (Segmentation:26+ somites, RNA in situ); (Segmentation:20-25 somites, RNA in situ); 1 more
- mrps27: (Segmentation:20-25 somites, RNA in situ); (Segmentation:26+ somites, RNA in situ); 1 more
- msh2: (Segmentation:5-9 somites, RNA in situ) PMID:15488992
- msh6: (Segmentation:10-13 somites, RNA in situ); (Segmentation:1-4 somites, RNA in situ); 1 more

Structure: optic vesicle
Portion of tissue that is comprised of neuroepithelium which has pinched off from the anterior neural keel and will form the optic cup.
Identifier: ZFA:0000050
Synonyms: optic vesicles
Parent terms: is a anatomical entity; is a portion of tissue; part of immature eye
